C4A (Homo sapiens): relations recorded in MSigDB transcription factor motif sets

C4A has its expression controlled by HNF4A; MAZ; MYB; NF1.